Gene list: severe visual impairment
Species: Homo sapiens
Database: Harmonizome dataset HPO Gene-Disease Associations
Link: http://compbio.charite.de/hpoweb/showterm?id=HP:0001141
Set type: phenotype
Association: gene-phenotype associations by mapping disease genes to disease phenotypes
Measurement: association by data aggregation

Genes (8):
- HPS1 (HPS1 biogenesis of lysosomal organelles complex 3 subunit 1)
- ZNF513 (zinc finger protein 513)
- CNGB3 (cyclic nucleotide gated channel subunit beta 3)
- RPGRIP1 (RPGR interacting protein 1)
- CACNA1F (calcium voltage-gated channel subunit alpha1 F)
- NPHP4 (nephrocystin 4)
- NHS (NHS actin remodeling regulator)
- ALG3 (ALG3 alpha-1,3- mannosyltransferase)
